Disease: Emphysema
Species: Mus musculus
Database: Rat Genome Database disease ontology annotations
Description: A pathological accumulation of air in tissues or organs.
Identifier: DOID:9002884
Parent terms: is a Pathologic Processes
Child terms with annotated genes: pulmonary emphysema (72)
Evidence codes: IMP mutant phenotype; ISO sequence orthology

Genes annotated directly (26):
- Abca3 (ATP-binding cassette, sub-family A member 3): ISO from ClinVar PMID:20656946; ISO from CTD PMID:26780485
- Apoe (apolipoprotein E): ISO from CTD PMID:24096154
- Cd46 (CD46 antigen, complement regulatory protein): ISO PMID:21573156
- Cebpa (CCAAT/enhancer binding protein alpha): ISO from CTD PMID:29078374
- Fbln5 (fibulin 5): ISO from CTD PMID:12189163
- Fbn1 (fibrillin 1): IMP PMID:12598898; ISO from ClinVar PMID:25741868
- Hdac2 (histone deacetylase 2): ISO from CTD PMID:24040961
- Il17a (interleukin 17A): ISO from CTD PMID:27380433
- Kl (klotho): IMP PMID:9363890; ISO from CTD PMID:9363890
- Mcam (melanoma cell adhesion molecule): ISO PMID:23649916
- Mettl3 (methyltransferase 3, N6-adenosine-methyltransferase complex catalytic subunit): ISO from CTD PMID:33660100
- Mmp1a (matrix metallopeptidase 1a (interstitial collagenase)): ISO PMID:19293200
- Mmp1b (matrix metallopeptidase 1b (interstitial collagenase)): ISO PMID:19293200
- Mmp9 (matrix metallopeptidase 9): treatment, ISO PMID:22633097
- Nfe2l2 (nuclear factor, erythroid derived 2, like 2): ISO from CTD PMID:20133372
- Nfkb2 (nuclear factor of kappa light polypeptide gene enhancer in B cells 2, p49/p100): ISO from ClinVar PMID:25741868
- Nos2 (nitric oxide synthase 2, inducible): ISO from CTD PMID:24465666
- Ppp1r15a (protein phosphatase 1, regulatory subunit 15A): ISO PMID:22675432
- Ppp2r2a (protein phosphatase 2, regulatory subunit B, alpha): ISO from CTD PMID:22223484
- Ppp2r2c (protein phosphatase 2, regulatory subunit B, gamma): ISO from CTD PMID:22223484
- Ppp2r5a (protein phosphatase 2, regulatory subunit B', alpha): ISO from CTD PMID:22223484
- Serpine2 (serine (or cysteine) peptidase inhibitor, clade E, member 2): susceptibility, ISO PMID:21067581
- Timp1 (tissue inhibitor of metalloproteinase 1): treatment, ISO PMID:22633097
- Tnf (tumor necrosis factor): IMP PMID:15805183
- Tnfrsf8 (tumor necrosis factor receptor superfamily, member 8): ISO from CTD PMID:29984229
- Trp53 (transformation related protein 53): ISO from CTD PMID:22276220

Further genes annotated to more specific terms (64):
- Ccr5 (C-C motif chemokine receptor 5)
- Hmox1 (heme oxygenase 1)
- Cyp2a5 (cytochrome P450, family 2, subfamily a, polypeptide 5)
- Smpd3 (sphingomyelin phosphodiesterase 3, neutral)
- Sftpc (surfactant associated protein C)
- Ednra (endothelin receptor type A)
- Chi3l1 (chitinase 3 like 1)
- Egr1 (early growth response 1)
- Nqo1 (NAD(P)H dehydrogenase, quinone 1)
- Ptma (prothymosin alpha)
- Smo (smoothened, frizzled class receptor)
- Il18 (interleukin 18)
- Gclc (glutamate-cysteine ligase, catalytic subunit)
- Mus81 (MUS81 structure-specific endonuclease subunit)
- Tlr2 (toll-like receptor 2)
- Cx3cl1 (C-X3-C motif chemokine ligand 1)
- Gstm3 (glutathione S-transferase, mu 3)
- Itgb6 (integrin beta 6)
- Fga (fibrinogen alpha chain)
- Cxcl1 (C-X-C motif chemokine ligand 1)
- Mmp2 (matrix metallopeptidase 2)
- Cxcr3 (C-X-C motif chemokine receptor 3)
- Nfkbia (nuclear factor of kappa light polypeptide gene enhancer in B cells inhibitor, alpha)
- Tlr4 (toll-like receptor 4)
- Alb (albumin)
- Mmp12 (matrix metallopeptidase 12)
- Ins2 (insulin II)
- Scnn1b (sodium channel, nonvoltage-gated 1 beta)
- Eln (elastin)
- Clptm1l (CLPTM1-like)
- Keap1 (kelch-like ECH-associated protein 1)
- Cxcl9 (C-X-C motif chemokine ligand 9)
- Defb1 (defensin beta 1)
- Ager (advanced glycosylation end product-specific receptor)
- Hhip (Hedgehog-interacting protein)
- Elane (elastase, neutrophil expressed)
- Ccl11 (C-C motif chemokine ligand 11)
- Jun (Jun proto-oncogene, AP-1 transcription factor subunit)
- Tacr1 (tachykinin receptor 1)
- Bloc1s6 (biogenesis of lysosomal organelles complex-1, subunit 6, pallidin)
- Spink5 (serine peptidase inhibitor, Kazal type 5)
- Gstp1 (glutathione S-transferase, pi 1)
- Ptger2 (prostaglandin E receptor 2 (subtype EP2))
- Ctss (cathepsin S)
- Tgfb1 (transforming growth factor, beta 1)
- Ccl2 (C-C motif chemokine ligand 2)
- Ptgs2 (prostaglandin-endoperoxide synthase 2)
- Fut8 (fucosyltransferase 8)
- Cxcl5 (C-X-C motif chemokine ligand 5)
- Nos3 (nitric oxide synthase 3, endothelial cell)
- Cxcl3 (C-X-C motif chemokine ligand 3)
- Ppargc1a (peroxisome proliferative activated receptor, gamma, coactivator 1 alpha)
- Fstl1 (follistatin-like 1)
- Gstm5 (glutathione S-transferase, mu 5)
- Adipoq (adiponectin, C1Q and collagen domain containing)
- Il17ra (interleukin 17 receptor A)
- Ephx1 (epoxide hydrolase 1, microsomal)
- Il13 (interleukin 13)
- Cst3 (cystatin C)
- Csf3 (colony stimulating factor 3 (granulocyte))
- Il1rl1 (interleukin 1 receptor-like 1)
- Pgf (placental growth factor)
- Gstm1 (glutathione S-transferase, mu 1)
- Cxcl10 (C-X-C motif chemokine ligand 10)
